male sex determination
Bos taurus, Gene Ontology annotations

The specification of male sex of an individual organism.

Identifier: GO:0030238
Parent terms: is a sex determination; part of multicellular organism development
Aspect: biological process
Evidence codes: IBA biological aspect of ancestor; IEA electronic annotation; ISS sequence or structural similarity

Genes annotated directly (4):
- DMRT1 (doublesex and mab-3 related transcription factor 1): involved in, ISS; IEA
- NR5A1 (nuclear receptor subfamily 5 group A member 1): involved in, IEA
- SIX4 (SIX homeobox 4): involved in, IEA
- SRY (sex determining region Y): involved in, IEA; IBA
